Tetraparesis (HP:0002273)
Homo sapiens, Enrichr library Human Phenotype Ontology

Set type: genes associated with a phenotype
Resource: http://www.human-phenotype-ontology.org/

Genes (9):
- TNFRSF11A (TNF receptor superfamily member 11a)
- BSCL2 (BSCL2 lipid droplet biogenesis associated, seipin)
- GJA1 (gap junction protein alpha 1)
- ARFGEF2 (ARF guanine nucleotide exchange factor 2)
- SQSTM1 (sequestosome 1)
- PNP (purine nucleoside phosphorylase)
- C9orf72 (C9orf72-SMCR8 complex subunit)
- GBE1 (1,4-alpha-glucan branching enzyme 1)
- COL4A1 (collagen type IV alpha 1 chain)
